Organism: Aspergillus nidulans FGSC A4
Source: Gene Ontology annotations
Aspect: biological process
Evidence codes: IEA electronic annotation

Genes annotated directly (1):
- ANIA_01932 (peptide-methionine (R)-S-oxide reductase): involved in, IEA

Further genes annotated to more specific terms (1):
- ANIA_10646 (putative fructosamine-3-kinase)

GO term: protein repair
The process of restoring a protein to its original state after damage by such things as oxidation or spontaneous decomposition of residues.
Identifier: GO:0030091
Parent terms: is a protein metabolic process
Child terms with annotated genes: protein deglycation (1)
